# TG(24:1(15Z)/18:3(9Z,12Z,15Z)/18:2(9Z,12Z))

Organism: Homo sapiens
Source: Harmonizome dataset HMDB Metabolites of Enzymes
Set type: metabolite
Association: protein-metabolite associations by manual literature curation
Measurement: association by literature curation

Genes (34):
APOA1 APOA4 APOA5 APOB APOC3 APOE CD36 CEL CES1 CETP CPT1A CPT1B CPT2 DGAT1 DGAT2 LIPA LIPC LIPE LIPF LIPG LPL MGLL MOGAT1 MOGAT2 MOGAT3
MTTP P4HB PLB1 PNLIP PNLIPRP1 PNLIPRP2 PNPLA3 PNPLA4 SLC27A1

Link: http://www.hmdb.ca/metabolites/HMDB52286
